Organism: Homo sapiens
Source: Enrichr library MAGMA Drugs and Diseases
Set type: genes mapped to variants associated with a trait
Resource: https://github.com/nybell/drugsets/tree/main/DATA/GENESETS

Genes (13):
ITGAM, NOS1, ABCB1, CYP2C9, F2RL1, XDH, CXCL8, CYP2D6, CYP3A4, CYP2C19, IL10, CYP1A2, CYP3A5

Set: Clarithromycin
